Organism: Homo sapiens
Source: Enrichr library TRANSFAC and JASPAR PWMs
Set type: genes with a predicted binding motif of a transcription factor near the promoter
Resource: http://jaspar.genereg.net/html/DOWNLOAD/

Genes (57):
- CCN3 (cellular communication network factor 3)
- ERG (ETS transcription factor ERG)
- SLC11A2 (solute carrier family 11 member 2)
- TMCO4 (transmembrane and coiled-coil domains 4)
- FGF2 (fibroblast growth factor 2)
- DEUP1 (deuterosome assembly protein 1)
- ISG15 (ISG15 ubiquitin like modifier)
- NR2F1 (nuclear receptor subfamily 2 group F member 1)
- IFNA5 (interferon alpha 5)
- TCF7L2 (transcription factor 7 like 2)
- CYB5R4 (cytochrome b5 reductase 4)
- SLC26A6 (solute carrier family 26 member 6)
- RRM1 (ribonucleotide reductase catalytic subunit M1)
- BMAL1 (basic helix-loop-helix ARNT like 1)
- DLG2 (discs large MAGUK scaffold protein 2)
- AMTN (amelotin)
- SECTM1 (secreted and transmembrane 1)
- HLA-A (major histocompatibility complex, class I, A)
- KRTAP10-6 (keratin associated protein 10-6)
- LOC644538
- PDE4B (phosphodiesterase 4B)
- LETM2 (leucine zipper and EF-hand containing transmembrane protein 2)
- C18orf32 (chromosome 18 open reading frame 32)
- H3C11 (H3 clustered histone 11)
- SAP130 (Sin3A associated protein 130)
- MAST2 (microtubule associated serine/threonine kinase 2)
- PLAAT2 (phospholipase A and acyltransferase 2)
- ARNT2 (aryl hydrocarbon receptor nuclear translocator 2)
- TOMM20 (translocase of outer mitochondrial membrane 20)
- ZIC4 (Zic family zinc finger 4)
- IFI6 (interferon alpha inducible protein 6)
- CLSTN1 (calsyntenin 1)
- GC (GC vitamin D binding protein)
- EVI2A (ecotropic viral integration site 2A)
- MOB2 (MOB kinase activator 2)
- COL2A1 (collagen type II alpha 1 chain)
- EMCN (endomucin)
- POU2F1 (POU class 2 homeobox 1)
- ZMYM6 (zinc finger MYM-type containing 6)
- CARD18 (caspase recruitment domain family member 18)
- LILRB4 (leukocyte immunoglobulin like receptor B4)
- NEDD1 (NEDD1 gamma-tubulin ring complex targeting factor)
- TRMT61A (tRNA methyltransferase 61A)
- ANKRD45 (ankyrin repeat domain 45)
- MNMIP1 (manchette microtubule inner protein 1)
- TBC1D9 (TBC1 domain family member 9)
- IFIT1 (interferon induced protein with tetratricopeptide repeats 1)
- PPP1R1C (protein phosphatase 1 regulatory inhibitor subunit 1C)
- LTB4R (leukotriene B4 receptor)
- GTF3C3 (general transcription factor IIIC subunit 3)
- CIDEB (cell death inducing DFFA like effector b)
- AMMECR1 (AMMECR nuclear protein 1)
- KRTAP12-2 (keratin associated protein 12-2)
- CDH9 (cadherin 9)
- PRG4 (proteoglycan 4)
- MMD (monocyte to macrophage differentiation associated)
- WBP4 (WW domain binding protein 4)

Set: IRF9 (human)
